Organism: Homo sapiens
Source: Harmonizome dataset GO Biological Process Annotations 2025
Set type: biological process
Association: gene-biological process associations from curated gene annotations
Measurement: association by literature curation

Genes (44):
BSG, CCL27, CCL28, CCL3, CKLF, CLSTN1, CXADR, CXCL10, CXCL13, CXCL3, CXCL5, CXCL6, CXCL8, CXCL9, CXCR1, CXCR2, EDN1, EDN2, EDN3, FCER1G, FMNL1-AS1, ITGB2, JAML, LGALS3, PDE4B,
PF4, PF4V1, PIK3CG, PIKFYVE, PIP5K1C, PLA2G1B, PPBP, PPIA, PPIB, PTGES2, S100A12, S100A8, S100A9, SAA2, SRP54, SYK, TGFB2, TREM1, XCL1

Gene list: neutrophil chemotaxis
The directed movement of a neutrophil cell, the most numerous polymorphonuclear leukocyte found in the blood, in response to an external stimulus, usually an infection or wounding. (Gene Ontology, GO_0030593)
Link: http://amigo.geneontology.org/amigo/term/GO:0030593
